acvrl1
Homo sapiens, Harmonizome dataset GeneRIF Biological Term Annotations

activin A receptor type II-like 1. This gene encodes a type I cell-surface receptor for the TGF-beta superfamily of ligands. It shares with other type I receptors a high degree of similarity in serine-threonine kinase subdomains, a glycine- and serine-rich region (called the GS domain) preceding the kinase domain, and a short C-terminal tail. The encoded protein, sometimes termed ALK1, shares similar domain structures with other closely related ALK or activin receptor-like kinase proteins that form a subfamily of receptor serine/threonine kinases. Mutations in this gene are associated with hemorrhagic telangiectasia type 2, also known as Rendu-Osler-Weber syndrome 2. [provided by RefSeq, Jul 2008] (NCBI Entrez Gene Database, 94)

Set type: biological term
Association: gene-biological term associations from literature-supported statements describing functions of genes
Measurement: association by literature curation

Genes (4):
- ACVRL1 (activin A receptor like type 1)
- ENG (endoglin)
- EGFL7 (EGF like domain multiple 7)
- VEGFA (vascular endothelial growth factor A)
